# NURF complex

Organism: Caenorhabditis elegans
Source: Gene Ontology annotations
Aspect: cellular component
Evidence codes: IBA biological aspect of ancestor; IEA electronic annotation

An ISWI complex that contains an ATPase subunit of the ISWI family (SNF2L in mammals), a NURF301 homolog (BPTF in humans), and additional subunits, though the composition of these additional subunits varies slightly with species. NURF is involved in regulation of transcription from TRNA polymerase II promoters.

Genes annotated directly (2):
- Y43F8C.6 (Chromatin complexes subunit BAP18;SANT domain-containing protein): part of, IBA
- nurf-1 (Bromo domain-containing protein;Bromodomain-containing protein;DDT domain-containing protein;Nucleosome-remodeling factor subunit NURF301;Nucleosome-remodeling factor subunit NURF301-like): part of, IEA; IBA

Identifier: GO:0016589
Synonyms: nucleosome remodeling factor complex
Parent terms: is a ISWI-type complex
